# GOBP_UBIQUITIN_RECYCLING

Organism: Mus musculus
Source: MSigDB 2026.2.Mm, GO biological process

ubiquitin recycling

Members (11):
Ambra1 Elp6 Ide Prkn Rnf135 Trim32 Trim6 Ube2c Ube2k Ube2s Vps54

Exact source: GO:0010992
